# MET promotes cell motility

Organism: Homo sapiens
Source: miEAA, miRPathDB Reactome mature

microRNAs (24):
hsa-miR-4506 hsa-miR-424-5p hsa-miR-203a-5p hsa-miR-16-5p hsa-miR-144-5p hsa-miR-183-3p hsa-miR-1255a hsa-miR-6744-5p hsa-miR-3682-3p hsa-miR-126-3p hsa-miR-124-3p hsa-miR-1255b-5p hsa-miR-541-5p hsa-miR-433-3p hsa-miR-135a-5p hsa-miR-29a-3p hsa-miR-9-3p hsa-miR-5692c hsa-miR-497-5p hsa-miR-29b-3p hsa-miR-1910-5p hsa-miR-199a-3p hsa-miR-31-3p hsa-miR-5692b
